# Macrophage, Blood vessel, Angiosarcoma

Organism: Homo sapiens
Source: CellMarker 2.0
Tissue: Blood vessel
Condition: Angiosarcoma

Marker genes (1):
- CD68 (CD68 molecule): experiment (PMID 33016928)

Cell Ontology: CL:0000235
Papers: Multiomic analysis and immunoprofiling reveal distinct subtypes of human angiosarcoma. The Journal of clinical investigation 2020 (PMID 33016928)
